Organism: Rattus norvegicus
Source: Rat Genome Database, Mammalian Phenotype annotations

Genes whose perturbation gives this phenotype (5):
- Cacna1a (calcium voltage-gated channel subunit alpha1 A): PMID:17196942
- Cplx1 (complexin 1): PMID:31875236
- Mkx (mohawk homeobox): PMID:27370800
- Park7 (Parkinsonism associated deglycase): PMID:24969022
- Pink1 (PTEN induced kinase 1): PMID:24969022

Further genes annotated to more specific terms (2):
Ngly1, Mecp2

Phenotype: abnormal gait
abnormal pattern of movement of the limbs of animals, characterized by elements of progression, stability, speed and length over the ground
Identifier: MP:0001406
Synonyms: abnormal ambulation; peculiar gait
Parent terms: is a abnormal locomotor coordination
Child terms with annotated genes: abnormal stride length (3)
